Set: establishment or maintenance of apical/basal cell polarity
Species: Homo sapiens
Database: Harmonizome dataset GO Biological Process Annotations
Description: Any cellular process that results in the specification, formation or maintenance polarization of a cell's architecture along its apical/basal axis so that the apical and basal regions of the cell have different membrane, extracellular matrix and sub-membrane cellular components. (Gene Ontology, GO_0035088)
Link: http://amigo.geneontology.org/amigo/term/GO:0035088
Set type: biological process
Association: gene-biological process associations from curated gene annotations
Measurement: association by literature curation

Genes (33):
ANK1, CDC42, CDX2, CLIC4, CRB2, DLG1, DLG2, DLG3, DLG4, DLG5, ERBIN, EYA1, EZR, FOXF1, FOXJ1, ILK, LAMA1, LIN7A, LIN7B, LIN7C, LLGL1, MARK2, MTCL1, OOEP, PDZD11,
PRICKLE2, PRKCI, PTK7, RAP2A, SCRIB, SYNE4, TCF15, VANGL2
